Organism: Homo sapiens
Source: Harmonizome dataset HPO Gene-Disease Associations
Set type: phenotype
Association: gene-phenotype associations by mapping disease genes to disease phenotypes
Measurement: association by data aggregation

Genes (18):
- ARSB (arylsulfatase B)
- CCBE1 (collagen and calcium binding EGF domains 1)
- COL2A1 (collagen type II alpha 1 chain)
- CREBBP (CREB binding lysine acetyltransferase)
- DYM (dymeclin)
- ERCC6 (ERCC excision repair 6, chromatin remodeling factor)
- ERCC8 (ERCC excision repair 8, CSA ubiquitin ligase complex subunit)
- EZH2 (enhancer of zeste 2 polycomb repressive complex 2 subunit)
- GATA1 (GATA binding protein 1)
- HDAC6 (histone deacetylase 6)
- IHH (Indian hedgehog signaling molecule)
- PCNT (pericentrin)
- RUNX2 (RUNX family transcription factor 2)
- SMAD4 (SMAD family member 4)
- SOX9 (SRY-box transcription factor 9)
- TBX15 (T-box transcription factor 15)
- TRAPPC2 (trafficking protein particle complex subunit 2)
- WNT7A (Wnt family member 7A)

Set: hypoplastic iliac wing
Underdevelopment of the ilium ala. (Human Phenotype Ontology, HP_0002866)
Link: http://compbio.charite.de/hpoweb/showterm?id=HP:0002866
